Shh (sonic hedgehog signaling molecule)
Mus musculus, TFLink, small- and large-scale evidence

Targets (1):
- Gli1 (GLI-Kruppel family member GLI1)
